DOFETILIDE
Homo sapiens, Enrichr library DGIdb Drug Targets 2024

Set type: protein targets of a drug or compound
Resource: https://dgidb.org/

Genes (9):
AR CYP1A2 CYP2C19 CYP2C9 CYP2D6 CYP3A4 KCNH2 KCNJ12 KCNK2
